Organism: Homo sapiens
Source: Harmonizome dataset HPO Gene-Disease Associations
Set type: phenotype
Association: gene-phenotype associations by mapping disease genes to disease phenotypes
Measurement: association by data aggregation

Genes (22):
AIFM1, ALS2, ARFGEF2, ARSA, ARX, ATP1A2, ATP1A3, BCAP31, BSCL2, C9orf72, COL4A1, DPYD, GBE1, GJA1, KCNT1, PNP, PRF1, PRPS1, RANBP2, SQSTM1, TFG, TNFRSF11A

Set: tetraplegia/tetraparesis
Loss of strength in all four limbs. Tetraplegia refers to a complete loss of strength, whereas Tetraparesis refers to an incomplete loss of strength. (Human Phenotype Ontology, HP_0030182)
Link: http://compbio.charite.de/hpoweb/showterm?id=HP:0030182
